Organism: Homo sapiens
Source: Enrichr library TISSUES Experimental 2025
Set type: genes or proteins expressed in a tissue or cell type
Resource: https://tissues.jensenlab.org/Search

Genes (1480):
A2M, AADACL2, AANAT, AARS1, AASS, ABAT, ABCA12, ABCA8, ABCB1, ABCB11, ABCC12, ABCF3, ABCG8, ABHD14A-ACY1, ABHD16A, ABLIM3, ACAA1, ACADVL, ACBD5, ACCSL, ACO1, ACO2, ACOT2, ACOT9, ACOX2,
ACSL1, ACSL5, ACSM5, ACSS1, ACSS3, ACY1, ADAD1, ADAM30, ADAM7, ADCY2, ADD3, ADH1B, ADH5, ADH6, ADIG, AFM, AGBL1, AGMAT, AGR2, AHCY, AHNAK2, AIFM1, AIRE, AK3, AK4,
AKIRIN2, AKR1C3, AKR7A3, ALDH18A1, ALDH1A1, ALDH1L1, ALDH2, ALDH4A1, ALDH6A1, ALDH9A1, ALDOB, AMACR, AMBP, AMDHD1, AMY1A, AMY1B, AMY1C, ANGPTL5, ANHX, ANKRD34B, ANKUB1, ANO6, ANP32B, ANPEP, ANXA1,
ANXA11, ANXA4, ANXA7, AOC1, AOX1, AP1G1, AP1M2, AP2A2, AP3D1, APEX1, APMAP, APOA1, APOA4, APOA5, APOE, APOH, APOL5, AQP10, ARCN1, ARGFX, ARHGDIB, ARL15, ARL4C, ARL6IP1, ARL8B,
ARMC3, ARMH1, ARPC1A, ARRDC4, ASB10, ASB12, ASB4, ASB5, ASCL4, ASGR1, ASIC2, ASL, ASMT, ASTL, ATF5, ATF6B, ATIC, ATP13A5, ATP1B1, ATP1B4, ATP5F1A, ATP5PB, ATP5PD, ATP5PO, ATP6V0D1,
ATP6V0E1, ATP6V1A, ATP6V1B2, ATP6V1E2, ATRAID, ATXN10, ATXN3L, AVPR1B, AZIN1, B3GNT8, B4GALNT2, BBOX1, BCAP29, BCLAF1, BEX3, BHLHA9, BHLHE40, BHMT, BHMT2, BIRC7, BLCAP, BLVRB, BNIPL, BPHL, BPIFB2,
BPIFB6, BSPH1, BSX, BTG1, BTNL2, C1QL2, C1QTNF12, C1S, C4A, C4B, CA2, CAB39, CABP2, CABS1, CACNA1F, CACNA2D1, CACNG7, CALHM3, CALHM4, CALU, CALY, CAMK2N1, CAMKV, CANX, CAP1,
CAPNS1, CAPRIN1, CAPZB, CARD8, CARS1, CATSPERH, CAVIN1, CBLIF, CBR1, CCAR1, CCDC172, CCDC182, CCDC42, CCDC47, CCDC6, CCDC74A, CCL16, CCL3, CCNG1, CCT3, CCT7, CD164, CD1B, CD300LD, CD300LF,
CD5L, CD79A, CD83, CD9, CDC42BPB, CDC42SE1, CDCP2, CDH17, CDH20, CDH22, CDHR4, CEBPB, CEBPZOS, CENPT, CEP63, CES1, CFAP47, CFAP92, CFHR1, CFL2, CHD4, CHGB, CHMP2A, CHRNA1, CHRNB3,
CHTF8, CIB3, CIMIP2A, CITED1, CKAP4, CKB, CLCA1, CLDN18, CLDN20, CLEC12A, CLEC2A, CLIC1, CLIC4, CLPSL1, CLPTM1, CLSTN3, CLTC, CLXN, CMBL, CMTM2, CNDP2, CNN3, CNPY1, COL1A1, COL6A2,
COL6A3, COMT, COPA, COPB2, CORO1C, CORO6, COTL1, COX4I1, COX8C, CPLX4, CPNE3, CPOX, CPT2, CPXCR1, CPXM2, CREBL2, CRHR2, CRLS1, CRNN, CRYL1, CS, CSDE1, CST8, CT45A5, CT83,
CTDSP2, CTNNA1, CTSA, CTSD, CUZD1, CXCL8, CYB5A, CYB5D1, CYFIP1, CYFIP2, CYP11B1, CYP17A1, CYP27C1, CYP2B6, CYP2C8, CYP2C9, CYP3A4, CYP3A5, CYP4A11, CYP8B1, CYTH1, CYTH4, CYTIP, DACH2, DAOA,
DARS2, DAZAP2, DBI, DBN1, DBNL, DBT, DCAF4L2, DCC, DCST1, DCTN2, DCXR, DDAH1, DDB1, DDC, DDIT4, DDOST, DDX17, DDX24, DDX39B, DDX3X, DDX42, DDX46, DEFB107B, DEFB115, DEFB118,
DEFB121, DEFB127, DEFB129, DEFB135, DEK, DENND1C, DES, DHCR24, DHX15, DHX16, DIS3, DLX4, DLX5, DMBX1, DMRT1, DMRT3, DMRTA2, DNAAF6, DNAH12, DNAI1, DNAI2, DNAJB1, DNAJB11, DNASE1L3, DPPA2,
DPPA5, DPYS, DPYSL2, DRD1, DRD4, DSG2, DSG3, DSG4, DSTN, DTX3L, DUSP4, DUSP5, DYNAP, DYNC1LI2, DYNLL2, ECE1, ECH1, ECHS1, EDDM3A, EDDM3B, EEF2, EFHD1, EFHD2, EGR1, EHF,
EIF2S3, EIF2S3B, EIF3A, EIF3B, EIF3CL, EIF3E, EIF3F, EIF3G, EIF3I, EIF3L, EIF4A1, EIF4A2, EIF4B, EIF4EBP3, EIF4G1, EIF4H, EIF5, EMC1, ENO1, ENO4, ENPEP, ENPP1, EPB41, EPCAM, EPHX1,
EPHX4, EPS15L1, EPS8, ERLIN1, ERMP1, ERP29, ERP44, ESD, ESYT1, ETS1, EXOC3L4, EZR, FABP1, FABP5, FAH, FAHD1, FAM114A1, FAM120AOS, FAM151A, FAM187B, FAM209A, FAM216B, FAM217A, FAM221B, FAM9B,
FAT3, FAXDC2, FBN3, FBXL5, FCAMR, FCAR, FCGBP, FCMR, FDFT1, FFAR3, FGA, FGF11, FGF18, FGL2, FLG2, FLNA, FLOT1, FMO1, FMO3, FNBP1, FNDC11, FNDC5, FNDC8, FOS, FOXB1,
FOXI1, FSCB, FSCN3, FTL, FTMT, FUBP3, FUS, FXYD1, FZD4, G3BP1, G3BP2, G6PC2, GABRA4, GABRB1, GABRG1, GADD45A, GALM, GALNT14, GALNT2, GARIN1B, GARIN3, GARIN4, GARIN5B, GARIN6, GARS1,
GATM, GCC2, GCM2, GCSAML, GDF3, GDI2, GFM1, GHSR, GIMAP4, GJB3, GJD4, GLG1, GLIPR1, GLO1, GLRA1, GLS2, GLT6D1, GLYATL3, GLYR1, GNA13, GNAI2, GNMT, GNRH2, GOLGA2, GOLGA6L2,
GOLGA8F, GOLGA8G, GOT1L1, GOT2, GPAM, GPHA2, GPR12, GPR139, GPR149, GPR152, GPR156, GPR157, GPR21, GPR31, GPR45, GPR50, GPR52, GPR83, GRAPL, GRIN2C, GRK7, GRM1, GRXCR1, GSG1L, GSR,
GSTA1, GSTA2, GSTO1, GSTT2B, GTF2I, GTF2IRD2B, GTF3A, H1-3, H1-6, H1-7, H2AP, H2BC5, H2BW1, H4C7, HACD3, HADHA, HAGH, HARS1, HBA1, HBA2, HBB, HBZ, HCLS1, HDGF, HDGFL2,
HDLBP, HEBP1, HEPACAM2, HERPUD2, HES3, HHIPL2, HIF1A, HINT1, HKDC1, HLA-B, HLF, HMG20B, HMGB1, HMOX1, HMSD, HMX2, HNRNPA0, HNRNPA1L2, HNRNPA2B1, HNRNPA3, HNRNPF, HNRNPH2, HNRNPH3, HNRNPK, HNRNPL,
HNRNPLL, HNRNPM, HNRNPU, HOXD13, HPD, HRH4, HS3ST5, HSD11B1, HSD11B2, HSD17B10, HSD17B11, HSD17B6, HSFX2, HSP90AA1, HSP90AB1, HSP90B1, HSPA1A, HSPA1B, HSPA5, HSPA9, HSPD1, HTN1, HTN3, HTR1A, HTR1E,
HTR3B, HUS1B, HYAL3, HYAL4, HYOU1, IARS1, ID1, IDH1, IDH2, IDI1, IER2, IER3, IER5, IFITM10, IFITM5, IFNA10, IFNA13, IFNA14, IFNA16, IFNA17, IFNA2, IFNA4, IFNA6, IFNA7, IFNA8,
IFNB1, IFNGR2, IFT22, IGDCC3, IGFBP7, IGSF21, IHO1, IL13, IL17F, IL17RB, IL20, IL25, IL31, IL36B, ILF2, ILF3, ILK, IMPA1, IMPDH2, IQGAP1, ITGAV, ITGB1, ITGB2, ITGB3, ITIH3,
ITPR2, ITPR3, ITSN1, ITSN2, IVL, IZUMO2, IZUMO3, JAZF1, JMJD8, KALRN, KARS1, KASH5, KBTBD13, KCNG3, KCNJ15, KCNS2, KCNV1, KCTD12, KCTD20, KDM1A, KDM4D, KERA, KHDC1, KHDC3L, KHDRBS1,
KHSRP, KIAA0319, KIAA2012, KLC4, KLF10, KLF2, KLF4, KLF5, KLF6, KLHDC8A, KLHL1, KLHL31, KLHL33, KLRD1, KMT2E, KNCN, KNG1, KPNB1, KRT12, KRT16, KRT18, KRT19, KRT2, KRT26, KRT27,
KRT28, KRT33B, KRT36, KRT37, KRT38, KRT5, KRT6A, KRT6C, KRT71, KRT74, KRT75, KRT76, KRT79, KRT80, KRT84, KRT85, KRTAP21-3, KRTAP22-1, KRTAP23-1, KRTAP24-1, KRTAP25-1, KRTAP8-1, KTN1, LAD1, LAP3,
LAPTM4B, LAPTM5, LBR, LBX1, LCE5A, LCT, LCTL, LENEP, LEUTX, LGALS4, LHCGR, LHFPL1, LHX4, LHX5, LKAAEAR1, LMAN1, LMNA, LMO2, LMO7, LOC100288966, LOC102723655, LOC102724428, LOC112694756, LPO, LRFN2,
LRIT2, LRP2, LRPAP1, LRRC38, LRRC3B, LRRC53, LRRC55, LRRC59, LRRC74A, LRRC74B, LTA4H, LYG2, LYSET, LYZL1, LYZL2, LYZL4, MACROH2A1, MAFB, MAGEB1, MAGEB10, MAGEB5, MAGEC1, MAGED1, MAN2A2, MAN2B1,
MANF, MAP1B, MAP3K19, MARCHF10, MAT1A, MAT2A, MAT2B, MBD3L3, MBD3L4, MBD3L5, MBD6, MC4R, MCAM, MCCC1, MCCC2, MCCD1, MCEMP1, MCIDAS, MCM5, MDH2, METTL21C, METTL23, METTL5, METTL8, MGAT4D,
MIER3, MINAR2, MKKS, MKRN3, MLEC, MMD2, MMP26, MPRIP, MRAP, MRGPRD, MRPL46, MRPS22, MS4A1, MS4A18, MS4A5, MS4A7, MSANTD1, MSH4, MTCH1, MTTP, MX1, MXI1, MYEOV, MYH10, MYO10,
MYO1H, MYOD1, MYRFL, NAALADL1, NABP1, NAGK, NANS, NAPRT, NARS1, NCKAP1, NCKAP1L, NCR2, NDUFA10, NDUFA9, NDUFB10, NDUFB9, NDUFS2, NDUFV1, NDUFV2, NEU2, NEUROG2, NFE2L1, NFE2L2, NFKBIZ, NFS1,
NIPSNAP1, NKAPD1, NKTR, NLRP11, NLRP7, NLRP8, NLRP9, NMBR, NME2, NNMT, NOBOX, NODAL, NONO, NOP58, NOTO, NPB, NPIPA2, NPIPA5, NPIPA8, NPIPA9, NPM1, NPS, NPSR1, NPVF, NQO2,
NREP, NRN1L, NTMT2, NUB1, NUCB1, NUCB2, NUCKS1, NUDC, NUP214, NUTM1, OAT, OAZ1, OBP2A, OCIAD1, OGDHL, OLA1, OPN1SW, OPN3, OPRD1, OPTC, OR10D3, OR10K1, OR10Q1, OR10S1, OR10V1,
OR10X1, OR10Z1, OR11H4, OR13C3, OR14K1, OR1Q1, OR1S1, OR1S2, OR2D3, OR2K2, OR2Z1, OR4C15, OR4C16, OR4C3, OR4F3, OR4K1, OR4K15, OR4K17, OR4X2, OR51A7, OR51B2, OR51G1, OR51M1, OR51Q1, OR52E2,
OR52N1, OR56B4, OR5V1, OR6B1, OR6K3, OR6N2, OR7A5, OR7C2, OR8K1, OR8S1, OR8U3, OR9K2, ORM2, OTOL1, OTOP1, OTP, OTUD6A, OVOL3, OXCT2, P4HA1, P4HB, PABPC1, PABPC1L2B, PACSIN2, PADI3,
PAGE1, PAGE3, PAH, PAPSS1, PAPSS2, PARP15, PAX4, PAX6, PBLD, PCBP1, PCBP2, PCCA, PCK2, PCYT1A, PCYT2, PDCD6IP, PDE4DIP, PDIA2, PDPR, PDXDC1, PDZK1, PEBP1, PECR, PFN1, PFN4,
PGK2, PGM1, PGM3, PGRMC1, PGRMC2, PHB1, PHEX, PHGR1, PHOX2A, PHYH, PIK3AP1, PIPOX, PITPNB, PIWIL2, PKM, PLCB3, PLEKHA6, PLET1, PLGLB1, PLGLB2, PLIN2, PLIN3, PLK2, PLK5, PLOD1,
PLPPR5, PLS3, PLSCR5, PLXNB2, PMPCB, PNLIP, PNLIPRP1, PNN, PNPLA8, PNPO, PNRC2, POGZ, POLR2B, PON1, PON3, POSTN, POTEB, POTEB3, POTEC, POTEG, POTEH, POTEM, POU3F3, PPA1, PPA2,
PPIB, PPIF, PPP1CA, PPP1CB, PPP1R15B, PPP2CB, PPP2R1A, PPP2R1B, PRAME, PRDM12, PRDX1, PRDX2, PRKAA1, PRKAR1A, PRLH, PRM3, PROKR2, PROX2, PRPF40A, PRR13, PRR20E, PRR23A, PRR23B, PRR23C, PRR30,
PRR32, PRR5L, PRRC2A, PRSS55, PSAT1, PSMA3, PSMA4, PSMA5, PSMA6, PSMB1, PSMB11, PSMB2, PSMB8, PSMC2, PSMC3, PSMC5, PSMD2, PSMD4, PSME1, PSME2, PSPC1, PSPN, PTBP1, PTCHD4, PTGER3,
PTGR1, PTGS1, PTH2R, PTPN23, PTPN5, PTPN6, PTPRC, PYGL, QARS1, QPRT, QRFP, QTMAN, RAB11A, RAD21, RAD23B, RAD9B, RAET1L, RALGAPA2, RAN, RASD1, RASL10A, RASL11A, RBM25, RCC2, RDH16,
RESP18, RETNLB, RFX8, RGN, RGS2, RHBDL2, RHOC, RHOXF1, RIMBP3, RIMBP3B, RIMBP3C, RLN3, RNASE11, RNASE4, RNASE9, RNASEK, RND3, RNF128, RNF130, RNF17, RNF20, RNF213, RNF4, RNPEP, ROCK2,
ROPN1B, RORC, RPL10A, RPL11, RPL13A, RPL14, RPL18, RPL19, RPL23A, RPL26, RPL27, RPL3, RPL32, RPL35A, RPL5, RPL6, RPL9, RPLP0, RPN1, RPN2, RPS11, RPS12, RPS13, RPS15A, RPS16,
RPS17, RPS18, RPS19, RPS2, RPS3, RPS3A, RPS5, RPS7, RPS9, RPSA, RRBP1, RRH, RTCB, RTL4, RTN4RL1, RTP2, RTP5, RXFP3, S100A5, S100A8, S100G, SAMD7, SAMHD1, SARNP, SARS1,
SBDS, SBK2, SCARB1, SCCPDH, SCN4A, SDF4, SEC13, SEC16A, SEC23A, SEC23IP, SEC24C, SEC31A, SEC63, SEL1L, SELENBP1, SELENOO, SENP2, SEPTIN2, SEPTIN9, SERBP1, SERPINB5, SERPINB6, SERPINC1, SF3A1, SF3A2,
SF3B1, SF3B2, SFPQ, SFXN1, SFXN2, SHMT2, SIAE, SIGLECL1, SIN3A, SIX6, SKOR1, SLBP, SLC13A1, SLC15A5, SLC16A4, SLC17A4, SLC20A1, SLC22A16, SLC24A5, SLC25A20, SLC25A3, SLC27A5, SLC35F4, SLC35F5, SLC39A2,
SLC3A1, SLC3A2, SLC52A1, SLC5A4, SLC60A1, SLC6A5, SLC7A10, SLC7A3, SLC9A1, SLC9B1, SLCO5A1, SLFNL1, SLURP1, SLX1B, SMARCE1, SMC1A, SMCHD1, SMG7, SMIM20, SNAPC3, SNRNP200, SNTN, SOD1, SOD3, SOFU1,
SON, SORBS1, SORD, SORT1, SOX1, SOX3, SOX8, SPANXN4, SPATA12, SPATA31D1, SPATA45, SPDYC, SPDYE3, SPECC1L, SPINK13, SPINK6, SPMIP10, SPMIP8, SPRY3, SPSB1, SPTBN1, SQOR, SRP72, SRPRB, SRRM2,
SRRT, SRSF1, SRSF2, SRSF9, SSBP1, SSRP1, SSTR3, SSTR4, SSX2, ST13, ST6GAL1, ST8SIA2, STARD6, STAT1, STAT6, STRADB, STRN3, SUCLG1, SUCLG2, SULT1A4, SUN2, SUN3, SUSD6, SYAP1, SYNDIG1L,
SYNGR4, SYNM, SYNPO, SYNPR, TAAR5, TACR3, TACSTD2, TAF15, TALDO1, TARM1, TARS1, TAS2R1, TAS2R42, TBC1D9B, TBCA, TBX22, TCEAL4, TCEAL7, TCEAL9, TCF25, TCF7, TCL1B, TCP11X2, TDRD1, TDRD12,
TEKT3, TEN1, TEX14, TEX22, TEX28, TEX35, TFG, TGFBI, TGIF2LX, TGOLN2, TH, THBS1, THRAP3, THRSP, THSD7B, TINAG, TIPRL, TKT, TLX1, TLX3, TM9SF3, TMED4, TMEM106A, TMEM121B, TMEM14B,
TMEM150B, TMEM151A, TMEM167A, TMEM174, TMEM215, TMEM225, TMEM233, TMEM244, TMEM248, TMEM252, TMEM37, TMEM39A, TMEM52B, TMEM54, TMEM74, TMEM74B, TMPRSS12, TMT1A, TNFAIP8L2-SCNM1, TNFRSF13B, TNFRSF1A, TNS1, TNXB, TOMM20L, TP53INP1,
TP53TG3F, TPH2, TPI1, TPM2, TPM4, TPO, TPTE, TRAP1, TRAPPC5, TREM1, TRIM25, TRIM29, TRIM49C, TRIM60, TRIM72, TRIML2, TRIP10, TRIP12, TRPM1, TRPM7, TSACC, TTC16, TTLL8, TUBA3D, TUFM,
TULP2, TXNDC5, TXNL4A, TXNRD3, UBALD2, UBD, UBE4A, UBL4B, UBQLNL, UBXN4, UCHL1, UCHL5, UCN, UCP2, UGCG, UGDH, UGGT1, UGP2, UMAD1, UQCRC1, UQCRC2, UQCRFS1, USO1, USP17L10, USP17L15,
USP17L18, USP17L20, USP17L21, USP47, USP9X, VCF2, VCL, VCP, VDAC2, VDAC3, VIM, VPS35, VPS4A, VRTN, VWC2, WARS1, WASHC4, WASHC5, WDR72, WDR82, WEE2, WFDC10B, WFDC8, WFIKKN1, WNT3A,
WNT8A, XBP1, XKR3, XRCC6, YPEL3, YWHAZ, ZACN, ZBED5, ZBTB14, ZDHHC9, ZFAND5, ZFHX2, ZFP36, ZGRF1, ZIC3, ZNF146, ZNF226, ZNF274, ZNF280A, ZNF358, ZNF488, ZNF497, ZNF638, ZNF775, ZNF804A,
ZNF84, ZNHIT1, ZP2, ZSWIM7, ZYX

Gene set: VISCUS
